TYRO3 (TYRO3 protein tyrosine kinase)
Homo sapiens, KEA3, mentha library

Content: binding partners from mentha

Interacting proteins (32):
COPS5 CDC50B KRT40 KRTAP10-3 GRB2 KRTAP10-7 SRC APOE CTDSP2 AXL KRTAP4-2 HSP90AA1 KRTAP10-8 GAS6 KRTAP9-2 MDFI LNX1 IKBKG A2M PIK3R1 KRTAP5-9 KLK4 TNIP1 HDLBP CTDSP1
VWC2L LPAR1 KRTAP10-9 HSP90AB1 PKM CHRNB3 IPPK
